Organism: Sus scrofa
Source: Gene Ontology annotations
Aspect: biological process
Evidence codes: IBA biological aspect of ancestor; IEA electronic annotation

Genes annotated directly (4):
- SLC6A14 (solute carrier family 6 member 14): involved in, IEA
- SLC6A17 (solute carrier family 6 member 17): involved in, IBA
- SLC6A6 (solute carrier family 6 member 6): involved in, IEA
- SLC36A1 (solute carrier family 36 member 1): involved in, IEA

Further genes annotated to more specific terms (8):
SFXN1, SLC1A4, SLC36A2, SLC36A3, SLC36A4, SLC38A5, SLC7A10, SLC7A8

GO term: alanine transport
The directed movement of alanine, 2-aminopropanoic acid, into, out of or within a cell, or between cells, by means of some agent such as a transporter or pore.
Identifier: GO:0032328
Parent terms: is a neutral amino acid transport; is a carboxylic acid transport; is a nitrogen compound transport
Child terms with annotated genes: L-alanine transport (8); D-alanine transmembrane transport (1)
